# Nasopharyngeal carcinoma

Organism: Homo sapiens
Source: Enrichr library Rare Diseases GeneRIF Gene Lists
Set type: genes associated with a disease
Resource: https://www.ncbi.nlm.nih.gov/gene/about-generif

Genes (119):
ABCB1, AFAP1-AS1, AKT1, ATM, BCL2, BIRC5, BMI1, BPIFA1, BRD7, CASP3, CAV1, CCND1, CD209, CD274, CD44, CDH1, CDK4, CDKN1A, CDKN1B, CDKN2A, CFAP45, CHEK1, CHUK, CLCN3, CLPTM1L,
COPS5, CTNNB1, CXCL12, CXCL8, CXCR4, CYP2E1, DLC1, EGFR, EIF4E, ERCC1, ERCC2, ETS1, EZH2, EZR, FAS, FLOT2, FOXM1, GSK3B, GSTM1, GSTT1, HIF1A, HLA-A, HLA-B, HLA-DPB1, HLA-DQB1,
HLA-DRB1, HLA-E, HMGB1, HNRNPK, HSPA4, ID1, IFNG, IGF1R, IL10, IL18, IL6, JUN, LDHA, LTF, MALAT1, MDM2, MET, MICA, MIF, MIR1-1, MIR125A, MIR146A, MIR203A, MIR205, MIR21,
MIR214, MIR29C, MIR34C, MMP1, MMP2, MMP9, MTA1, MTOR, MYC, NFKB1, NME1, NR4A3, OGG1, OSCP1, PEBP1, PIK3CA, PML, PTEN, PTGS2, PTPN6, RASSF1, RECK, RELA, SFN, SP1,
SPP1, STAT3, STMN1, TAP1, TERT, TGFB1, TIAM1, TMEM8B, TNF, TP53, TP63, TWIST1, VEGFA, VEGFC, VIM, WIF1, XRCC1, XRCC3, ZMYND10
